WNT2B (Homo sapiens): relations recorded in curated interaction databases

WNT2B interacts with AFM (IntAct) [PMID 26902720]; BRCA1 (BioGRID) [PMID 11746496]; E2F1 (BIND) [PMID 12808131]; PITX2 (BioGRID) [PMID 23250740]; RAD21 (BioGRID) [PMID 22145905]; RIGI (BioGRID) [PMID 32513696]; RNF123 (BioGRID) [PMID 29676528].